Organism: Homo sapiens
Source: CellMarker 2.0
Tissue: Liver
Condition: normal

Marker genes (2):
- Ter119: experiment (PMID 34921133)
- TFRC (transferrin receptor): reported as CD71; experiment (PMID 34921133)

Cell type: Red blood cell (erythrocyte), Liver
Cell Ontology: CL:0000232
Papers: EpoR stimulates rapid cycling and larger red cells during mouse and human erythropoiesis. Nature communications 2021 (PMID 34921133)
